# positive regulation of growth rate

Organism: Mus musculus
Source: Gene Ontology annotations
Aspect: biological process
Evidence codes: IEA electronic annotation; IMP mutant phenotype; ISO sequence orthology

Any process that increases the rate of growth of all or part of an organism.

Genes annotated directly (4):
- Ahr (aryl-hydrocarbon receptor): involved in, IMP PMID:7732381; IMP PMID:8692887
- Ghrl (ghrelin): involved in, ISO
- Armc10 (armadillo repeat containing 10): involved in, ISO
- Rftn1 (raftlin lipid raft linker 1): involved in, IEA; ISO

Identifier: GO:0040010
Synonyms: up regulation of growth rate; up-regulation of growth rate; upregulation of growth rate
Parent terms: is a regulation of growth rate; is a positive regulation of growth
